# Paneth cell, Intestinal crypt

Organism: Mus musculus
Source: CellMarker 2.0
Tissue: Intestinal crypt
Condition: normal

Marker genes (319):
- 1110038B12Rik: single-cell sequencing (PMID 26287467)
- 2200002D01Rik: single-cell sequencing (PMID 26287467)
- 44622: single-cell sequencing (PMID 26287467)
- 4833420G17Rik: single-cell sequencing (PMID 26287467)
- 5730455P16Rik: single-cell sequencing (PMID 26287467)
- Abcd4: single-cell sequencing (PMID 26287467)
- Acly: single-cell sequencing (PMID 26287467)
- Acsl5: single-cell sequencing (PMID 26287467)
- Adcy6: single-cell sequencing (PMID 26287467)
- Adgre5: reported as Cd97; single-cell sequencing (PMID 26287467)
- Adgrl1: reported as Lphn1; single-cell sequencing (PMID 26287467)
- Adh1: single-cell sequencing (PMID 26287467)
- Agr2: single-cell sequencing (PMID 26287467)
- Aldh1a1: single-cell sequencing (PMID 26287467)
- Aldoa: single-cell sequencing (PMID 26287467)
- Aldob: single-cell sequencing (PMID 26287467)
- Alkbh6: single-cell sequencing (PMID 26287467)
- Alpi: single-cell sequencing (PMID 26287467)
- Ang4: single-cell sequencing (PMID 26287467)
- Anxa4: single-cell sequencing (PMID 26287467)
- Apoa1: reported as Sep2; single-cell sequencing (PMID 26287467)
- Apoa4: single-cell sequencing (PMID 26287467)
- Apoc2: single-cell sequencing (PMID 26287467)
- Apoc3: single-cell sequencing (PMID 26287467)
- Arfgap3: single-cell sequencing (PMID 26287467)
- Arhgap1: single-cell sequencing (PMID 26287467)
- Atp1a1 (ATPase, Na+/K+ transporting, alpha 1 polypeptide): single-cell sequencing (PMID 26287467)
- Atp5f1b: single-cell sequencing (PMID 26287467)
- Atp5if1: single-cell sequencing (PMID 26287467)
- Atp5mc3: single-cell sequencing (PMID 26287467)
- Atp5pd: single-cell sequencing (PMID 26287467)
- Atp5po: single-cell sequencing (PMID 26287467)
- Atp6ap2: single-cell sequencing (PMID 26287467)
- Atrx: single-cell sequencing (PMID 26287467)
- AW209491: single-cell sequencing (PMID 26287467)
- Axin2: single-cell sequencing (PMID 26287467)
- Bacc1 (BPTF associated chromatin complex component 1): single-cell sequencing (PMID 26287467)
- Bcl7a: single-cell sequencing (PMID 26287467)
- Bpnt1: single-cell sequencing (PMID 26287467)
- Brd3: single-cell sequencing (PMID 26287467)
- Bri3: single-cell sequencing (PMID 26287467)
- Bri3bp: single-cell sequencing (PMID 26287467)
- Bsg: single-cell sequencing (PMID 26287467)
- Ca12 (carbonic anhydrase 12): single-cell sequencing (PMID 26287467)
- Ca8: single-cell sequencing (PMID 26287467)
- Cbfa2t3: single-cell sequencing (PMID 26287467)
- Cbx6: single-cell sequencing (PMID 26287467)
- Ccdc141: single-cell sequencing (PMID 26287467)
- Ccdc47: single-cell sequencing (PMID 26287467)
- Ccl25: single-cell sequencing (PMID 26287467)
- Ccl6: single-cell sequencing (PMID 26287467)
- Cd24a (CD24a antigen): single-cell sequencing (PMID 26287467)
- Cd63: single-cell sequencing (PMID 26287467)
- Ces2e: single-cell sequencing (PMID 26287467)
- Cfl1: single-cell sequencing (PMID 26287467)
- Chgb: single-cell sequencing (PMID 26287467)
- Ckmt1: single-cell sequencing (PMID 26287467)
- Cldn15: single-cell sequencing (PMID 26287467)
- Cln6 (ceroid-lipofuscinosis, neuronal 6): single-cell sequencing (PMID 26287467)
- Cnot10: single-cell sequencing (PMID 26287467)
- Cnot2: single-cell sequencing (PMID 26287467)
- Comt: single-cell sequencing (PMID 26287467)
- Cox4i1: single-cell sequencing (PMID 26287467)
- Cox6a1: single-cell sequencing (PMID 26287467)
- Cox6b1 (cytochrome c oxidase, subunit 6B1): single-cell sequencing (PMID 26287467)
- Cox7a2: single-cell sequencing (PMID 26287467)
- Cox8a: single-cell sequencing (PMID 26287467)
- Cpeb3: single-cell sequencing (PMID 26287467)
- Creb3l1: single-cell sequencing (PMID 26287467)
- Creb3l4: single-cell sequencing (PMID 26287467)
- Crip1: single-cell sequencing (PMID 26287467)
- Cyb5r3: single-cell sequencing (PMID 26287467)
- Cycs: single-cell sequencing (PMID 26287467)
- Cyp2b10: single-cell sequencing (PMID 26287467)
- Cyp2c29: single-cell sequencing (PMID 26287467)
- Cyp2c65: single-cell sequencing (PMID 26287467)
- Cyp2d26: single-cell sequencing (PMID 26287467)
- Cyp3a11: single-cell sequencing (PMID 26287467)
- Cyp4f14 (cytochrome P450, family 4, subfamily f, polypeptide 14): single-cell sequencing (PMID 26287467)
- D930020B18Rik: single-cell sequencing (PMID 26287467)
- Dbi: single-cell sequencing (PMID 26287467)
- Dctn2: single-cell sequencing (PMID 26287467)
- Ddx17: single-cell sequencing (PMID 26287467)
- Defa17: single-cell sequencing (PMID 26287467)
- Defa24: single-cell sequencing (PMID 26287467)
- Defa30: reported as Gm15284; single-cell sequencing (PMID 26287467)
- Defa6: single-cell sequencing (PMID 26287467)
- Dgat1: single-cell sequencing (PMID 26287467)
- Dkc1: single-cell sequencing (PMID 26287467)
- Dll1: single-cell sequencing (PMID 26287467)
- Dll4: single-cell sequencing (PMID 26287467)
- Dmbt1: single-cell sequencing (PMID 26287467)
- Edn1: single-cell sequencing (PMID 26287467)
- Eef1a1: single-cell sequencing (PMID 26287467)
- Eef1b2: single-cell sequencing (PMID 26287467)
- Eid1: single-cell sequencing (PMID 26287467)
- Eif2b1 (eukaryotic translation initiation factor 2B, subunit alpha): single-cell sequencing (PMID 26287467)
- Ern2 (endoplasmic reticulum to nucleus signalling 2): single-cell sequencing (PMID 26287467)
- Esf1: single-cell sequencing (PMID 26287467)
- Esyt2: single-cell sequencing (PMID 26287467)
- Fabp1: single-cell sequencing (PMID 26287467)
- Fabp2: single-cell sequencing (PMID 26287467)
- Fam114a2: single-cell sequencing (PMID 26287467)
- Fam117a: single-cell sequencing (PMID 26287467)
- Fam20b: single-cell sequencing (PMID 26287467)
- Fam220a: single-cell sequencing (PMID 26287467)
- Fau (FAU ubiquitin like and ribosomal protein S30 fusion): single-cell sequencing (PMID 26287467)
- Fbp2: single-cell sequencing (PMID 26287467)
- Fcgbp: single-cell sequencing (PMID 26287467)
- Flna: single-cell sequencing (PMID 26287467)
- Fth1: single-cell sequencing (PMID 26287467)
- Fxr1: single-cell sequencing (PMID 26287467)
- Fyco1: single-cell sequencing (PMID 26287467)
- Gabarapl1: single-cell sequencing (PMID 26287467)
- Gadd45b: single-cell sequencing (PMID 26287467)
- Galnt12: single-cell sequencing (PMID 26287467)
- Galnt4: single-cell sequencing (PMID 26287467)
- Galnt7: single-cell sequencing (PMID 26287467)
- Gapdh: single-cell sequencing (PMID 26287467)
- Gas5 (growth arrest specific 5): single-cell sequencing (PMID 26287467)
- Gdpd1: single-cell sequencing (PMID 26287467)
- Gfus: reported as Tsta3; single-cell sequencing (PMID 26287467)
- Glmn: single-cell sequencing (PMID 26287467)
- Gm1123: single-cell sequencing (PMID 26287467)
- Gm12070: single-cell sequencing (PMID 26287467)
- Gna11: single-cell sequencing (PMID 26287467)
- Golm1: single-cell sequencing (PMID 26287467)
- Gpd1 (glycerol-3-phosphate dehydrogenase 1 (soluble)): single-cell sequencing (PMID 26287467)
- Gpi1 (glucose-6-phosphate isomerase 1): single-cell sequencing (PMID 26287467)
- Gpx1: single-cell sequencing (PMID 26287467)
- Gpx4: single-cell sequencing (PMID 26287467)
- Gsta1: single-cell sequencing (PMID 26287467)
- Gsta4: single-cell sequencing (PMID 26287467)
- Gstm1: single-cell sequencing (PMID 26287467)
- Gstm3: single-cell sequencing (PMID 26287467)
- Gsto1: single-cell sequencing (PMID 26287467)
- Guca2a: single-cell sequencing (PMID 26287467)
- Guca2b (guanylate cyclase activator 2b): single-cell sequencing (PMID 26287467)
- H2-K1: single-cell sequencing (PMID 26287467)
- Hepacam2: single-cell sequencing (PMID 26287467)
- Herpud1: single-cell sequencing (PMID 26287467)
- Hk2: single-cell sequencing (PMID 26287467)
- Hmgcs1: single-cell sequencing (PMID 26287467)
- Hoxaas3 (Hoxa cluster antisense RNA 3): reported as 2700086A05Rik; single-cell sequencing (PMID 26287467)
- Hpd: single-cell sequencing (PMID 26287467)
- Hsp90ab1: single-cell sequencing (PMID 26287467)
- Hspa5: experiment (PMID 18824147)
- Ints6: single-cell sequencing (PMID 26287467)
- Itln1: single-cell sequencing (PMID 26287467)
- Ivns1abp: single-cell sequencing (PMID 26287467)
- Kcnh3: single-cell sequencing (PMID 26287467)
- Khk: single-cell sequencing (PMID 26287467)
- Kif11 (kinesin family member 11): single-cell sequencing (PMID 26287467)
- Klf4: single-cell sequencing (PMID 26287467)
- Klk1: single-cell sequencing (PMID 26287467)
- Krt19: single-cell sequencing (PMID 26287467)
- Krt8: single-cell sequencing (PMID 26287467)
- Lamc2: single-cell sequencing (PMID 26287467)
- Ldb1: single-cell sequencing (PMID 26287467)
- Ldha: single-cell sequencing (PMID 26287467)
- Lgals12: single-cell sequencing (PMID 26287467)
- Lrig1: single-cell sequencing (PMID 26287467)
- Ly6e: single-cell sequencing (PMID 26287467)
- Lypd8: single-cell sequencing (PMID 26287467)
- Lypd8l: reported as 2210407C18Rik; single-cell sequencing (PMID 26287467)
- Lyz1: single-cell sequencing (PMID 26287467)
- Maged1: single-cell sequencing (PMID 26287467)
- Malat1: single-cell sequencing (PMID 26287467)
- Marcks (myristoylated alanine rich protein kinase C substrate): single-cell sequencing (PMID 26287467)
- Mast4: single-cell sequencing (PMID 26287467)
- Matr3: single-cell sequencing (PMID 26287467)
- Mbnl2: single-cell sequencing (PMID 26287467)
- Mdh1: single-cell sequencing (PMID 26287467)
- Mdh2: single-cell sequencing (PMID 26287467)
- Mgam: single-cell sequencing (PMID 26287467)
- Mgst3: single-cell sequencing (PMID 26287467)
- Mif: single-cell sequencing (PMID 26287467)
- Mmp7: single-cell sequencing (PMID 26287467)
- Mon2: single-cell sequencing (PMID 26287467)
- Mpp3: single-cell sequencing (PMID 26287467)
- Mrpl39: single-cell sequencing (PMID 26287467)
- Mt1: single-cell sequencing (PMID 26287467)
- Mt2: single-cell sequencing (PMID 26287467)
- Mta1: single-cell sequencing (PMID 26287467)
- Mtrnr2l7: single-cell sequencing (PMID 26287467)
- Mttp: single-cell sequencing (PMID 26287467)
- Muc2: single-cell sequencing (PMID 26287467)
- Nav1: single-cell sequencing (PMID 26287467)
- Ndrg1: single-cell sequencing (PMID 26287467)
- Ndrg2: single-cell sequencing (PMID 26287467)
- Ndufa6: single-cell sequencing (PMID 26287467)
- Nme3: single-cell sequencing (PMID 26287467)
- Npc2: single-cell sequencing (PMID 26287467)
- Nr6a1: single-cell sequencing (PMID 26287467)
- Nupr1: single-cell sequencing (PMID 26287467)
- Oat: single-cell sequencing (PMID 26287467)
- P4hb: single-cell sequencing (PMID 26287467)
- Pabpc1: single-cell sequencing (PMID 26287467)
- Papss2: single-cell sequencing (PMID 26287467)
- Pdcd2: single-cell sequencing (PMID 26287467)
- Pdia3: single-cell sequencing (PMID 26287467)
- Pdlim1: single-cell sequencing (PMID 26287467)
- Pdxdc1: single-cell sequencing (PMID 26287467)
- Peli1 (pellino 1): single-cell sequencing (PMID 26287467)
- Pgam1: single-cell sequencing (PMID 26287467)
- Phlda1: single-cell sequencing (PMID 26287467)
- Pitpnc1: single-cell sequencing (PMID 26287467)
- Pkm: single-cell sequencing (PMID 26287467)
- Pms1: single-cell sequencing (PMID 26287467)
- Pnrc1: single-cell sequencing (PMID 26287467)
- Polr1d: single-cell sequencing (PMID 26287467)
- Pou2af3: reported as Gm684; single-cell sequencing (PMID 26287467)
- Prap1: single-cell sequencing (PMID 26287467)
- Prelid1: single-cell sequencing (PMID 26287467)
- Prpf4b: single-cell sequencing (PMID 26287467)
- Prr15: single-cell sequencing (PMID 26287467)
- Prrc1: single-cell sequencing (PMID 26287467)
- Ptprf: single-cell sequencing (PMID 26287467)
- Ptpro: single-cell sequencing (PMID 26287467)
- Pus7l: single-cell sequencing (PMID 26287467)
- Qsox1: single-cell sequencing (PMID 26287467)
- Rab3d: single-cell sequencing (PMID 26287467)
- Rasa2: single-cell sequencing (PMID 26287467)
- Rbfa: single-cell sequencing (PMID 26287467)
- Rbm26 (RNA binding motif protein 26): single-cell sequencing (PMID 26287467)
- Rbm5: single-cell sequencing (PMID 26287467)
- Reg1: single-cell sequencing (PMID 26287467)
- Reg3b (regenerating islet-derived 3 beta): experiment (PMID 35165449)
- Reg3g: experiment (PMID 35165449)
- Reg4: single-cell sequencing (PMID 26287467)
- Rn45s: single-cell sequencing (PMID 26287467)
- Rnase1: single-cell sequencing (PMID 26287467)
- Rnase4: single-cell sequencing (PMID 26287467)
- Rnf20: single-cell sequencing (PMID 26287467)
- Rnf216: single-cell sequencing (PMID 26287467)
- Rpl12: single-cell sequencing (PMID 26287467)
- Rpl17: single-cell sequencing (PMID 26287467)
- Rpl31-ps12: single-cell sequencing (PMID 26287467)
- Rpl5: single-cell sequencing (PMID 26287467)
- Rpl6: single-cell sequencing (PMID 26287467)
- Rpl7: single-cell sequencing (PMID 26287467)
- Rps23: single-cell sequencing (PMID 26287467)
- Rps27a: single-cell sequencing (PMID 26287467)
- Rps28: single-cell sequencing (PMID 26287467)
- Rps8: single-cell sequencing (PMID 26287467)
- Rps9: single-cell sequencing (PMID 26287467)
- Rrbp1: experiment (PMID 18824147)
- Sarnp: single-cell sequencing (PMID 26287467)
- Scp2: single-cell sequencing (PMID 26287467)
- Selenom: reported as Selm; single-cell sequencing (PMID 26287467)
- Selenon: reported as Sepn1; single-cell sequencing (PMID 26287467)
- Selenop: reported as Sepp1; single-cell sequencing (PMID 26287467)
- Serf1: single-cell sequencing (PMID 26287467)
- Sfswap: single-cell sequencing (PMID 26287467)
- Shtn1: reported as 4930506M07Rik; single-cell sequencing (PMID 26287467)
- Sis: single-cell sequencing (PMID 26287467)
- Slc12a8 (solute carrier family 12 (potassium/chloride transporters), member 8): single-cell sequencing (PMID 26287467)
- Slc25a4: single-cell sequencing (PMID 26287467)
- Slc25a5: single-cell sequencing (PMID 26287467)
- Slc38a1: single-cell sequencing (PMID 26287467)
- Slc38a2: single-cell sequencing (PMID 26287467)
- Slc41a1: single-cell sequencing (PMID 26287467)
- Slc5a1: single-cell sequencing (PMID 26287467)
- Smim14: single-cell sequencing (PMID 26287467)
- Smoc2: single-cell sequencing (PMID 26287467)
- Snhg12: single-cell sequencing (PMID 26287467)
- Snora33 (small nucleolar RNA, H/ACA box 33): single-cell sequencing (PMID 26287467)
- Snx10 (sorting nexin 10): single-cell sequencing (PMID 26287467)
- Sox4: single-cell sequencing (PMID 26287467)
- Sox9: single-cell sequencing (PMID 26287467)
- Spdef: single-cell sequencing (PMID 26287467)
- Spink4: single-cell sequencing (PMID 26287467)
- Sptlc1: single-cell sequencing (PMID 26287467)
- Srsf7 (serine and arginine-rich splicing factor 7): single-cell sequencing (PMID 26287467)
- St6galnac2 (ST6 (alpha-N-acetyl-neuraminyl-2,3-beta-galactosyl-1,3)-N-acetylgalactosaminide alpha-2,6-sialyltransferase 2): single-cell sequencing (PMID 26287467)
- Stk40: single-cell sequencing (PMID 26287467)
- Stx3: single-cell sequencing (PMID 26287467)
- Syne2 (spectrin repeat containing, nuclear envelope 2): single-cell sequencing (PMID 26287467)
- Syt7: single-cell sequencing (PMID 26287467)
- Tax1bp1: single-cell sequencing (PMID 26287467)
- Tceal9: reported as Wbp5; single-cell sequencing (PMID 26287467)
- Tcf4: single-cell sequencing (PMID 26287467)
- Tead2: single-cell sequencing (PMID 26287467)
- Tecpr1: single-cell sequencing (PMID 26287467)
- Tfcp2l1: single-cell sequencing (PMID 26287467)
- Tff3: single-cell sequencing (PMID 26287467)
- Tkfc (triokinase, FMN cyclase): reported as Dak; single-cell sequencing (PMID 26287467)
- Tkt: single-cell sequencing (PMID 26287467)
- Tle5: reported as Aes; single-cell sequencing (PMID 26287467)
- Tm4sf20: single-cell sequencing (PMID 26287467)
- Tm4sf5: single-cell sequencing (PMID 26287467)
- Tmem120b: single-cell sequencing (PMID 26287467)
- Tmem176b: single-cell sequencing (PMID 26287467)
- Tmem59: single-cell sequencing (PMID 26287467)
- Tmprss2: single-cell sequencing (PMID 26287467)
- Tnfrsf21: single-cell sequencing (PMID 26287467)
- Top1: single-cell sequencing (PMID 26287467)
- Tpd52: single-cell sequencing (PMID 26287467)
- Tpi1: single-cell sequencing (PMID 26287467)
- Tpsg1 (tryptase gamma 1): single-cell sequencing (PMID 26287467)
- Tpt1: single-cell sequencing (PMID 26287467)
- Trim8 (tripartite motif-containing 8): single-cell sequencing (PMID 26287467)
- Tspan1: single-cell sequencing (PMID 26287467)
- Ttc39c: single-cell sequencing (PMID 26287467)
- Tug1 (taurine upregulated gene 1): single-cell sequencing (PMID 26287467)
- Txn1: single-cell sequencing (PMID 26287467)
- Txndc5: single-cell sequencing (PMID 26287467)
- Ubn1: single-cell sequencing (PMID 26287467)
- Ucp2: single-cell sequencing (PMID 26287467)
- Uqcrq: single-cell sequencing (PMID 26287467)
- Usp22: single-cell sequencing (PMID 26287467)
- Vmn1r58 (vomeronasal 1 receptor 58): single-cell sequencing (PMID 26287467)
- Wapl: reported as Wapal; single-cell sequencing (PMID 26287467)
- Zc3h11a: single-cell sequencing (PMID 26287467)
- Zdhhc14: single-cell sequencing (PMID 26287467)
- Zfas1: reported as 1500012F01Rik; single-cell sequencing (PMID 26287467)
- Zfp148: single-cell sequencing (PMID 26287467)
- Zfp664: single-cell sequencing (PMID 26287467)
- Zkscan14: single-cell sequencing (PMID 26287467)

Cell Ontology: CL:0000510
Papers: Proteomic changes during intestinal cell maturation in vivo. Journal of proteomics 2008 (PMID 18824147) | Paneth cell marker CD24 in NOD2 knockout organoids and in inflammatory bowel disease (IBD). Gut 2013 (PMID 23704317) | Single-cell messenger RNA sequencing reveals rare intestinal cell types. Nature 2015 (PMID 26287467) | Deterministic scRNA-seq captures variation in  intestinal crypt and organoid composition. Nature methods 2022 (PMID 35165449)
